ZFP69 (ZFP69 zinc finger protein)
Homo sapiens, ChEA3 tissue library, ovary

Content: genes co-expressed with the factor in samples of this tissue

Co-expressed genes (300):
RP11-564D11.3 RBL1 PABIR1 KIF18A TOP2A NCAPG FBXO5 RP11-717K11.2 MND1 SMC3 ALX1 SKA3 CBX1 NUF2 CEP55 ARHGAP11A VAMP7 ERBIN WDHD1 SMC2 ANLN CSE1L HMMR ASPM ZC3H7A
CSTF3 RPAP3 BORA PRIM1 IGKV1OR-2 COPB1 CDC27 LEO1 CKAP2 DHFRP1 RUMY4 C8orf88 BLTP3B SACS KNL1 KTN1 CLSPN HMGB2 PLCB4 DNAJC21 FBXO30 CENPE KIF14 CEP95 E2F7
CEP152 RB1 SH3GL3 TTK YES1 WDR76 MTDH PLEKHA8P1 DST MAP7D3 CEP170 CKAP5 XRCC4 ATG3 OBI1 NRDC ERCC6L KIF11 MYBL1 CCDC18 MFF TEX56P B4GALT6 PDSS1 STIL
CENPF TCP1 GGNBP2 CIP2A OSBPL8 DHX32 KIF3A CDCA2 SMC4 UTP20 ZNF280C MELK DIS3 POLE2 IBTK CHD1 RP13-228J13.5 NOL8 IL1RAPL1 RUMY2 NR2C1 BUD13 LSM12P1 CWC27 TRIM60P14
CENPI XPA KIF20B BMS1P12 MAPKAP1 SHCBP1 TPR SASS6 U2SURP CCDC112 ESD MAP4K4 TOPBP1 MAP1B GTF2H2C_2 BUB1B KCNIP2 KIF2A NUP107 NDC80 ULK4P1 HTATSF1 F8A1 KPNA3 RANBP2
TPX2 ASCC3 BRCA2 AC244489.1 CEBPZ CPAP DIAPH3 NAA35 PAPOLA KIF4A THOC2 ZNF804A NUP58 PHF6 DDIAS SNX5 GGH ASF1A SPATA9 ESCO2 AC090094.1 BLM RNF6 TAF5 YARS2
RP11-219A15.1 PARPBP QSER1 SPDL1 RP11-15J10.1 NIN TOP2B SAAL1 ATAD2 CENPN DNAJC19P5 PTPN12 NAP1L1 AP3B1 MOCS2 RP11-761B3.1 DDX46 IPO11 CEP290 EIF5A2 CCNA2 ZNF222 HSPH1 SKIC3 C5orf34
ARCN1 RIOX2 AL365181.1 ANP32B TPP2 KIF23 KIF15 USP47 LRRCC1 SRR MARK1 LRRFIP1 SETD9 NEIL3 MIS18BP1 POC5 CEP295 GCSHP5 SLK MASTL NKRF TLCD4-RWDD3 CWF19L2 MTRF1L NUP153
GNG12 ZDBF2 CCDC68 ABCE1 NEDD1 SOX30 DNAJC13 ZNHIT6 AHCTF1 LDAH PLAAT1 RUMY3 OIP5 NAF1 DNM1L LUZP1 CCNE2 C18orf54 TOM1L1 CTD-2313N18.7 ARL13A THOC1 RACGAP1 SATB2 PGBD1
NIFK GPSM2 BMAL2 TICAM2 PTPN11 WDR53 MMADHC GOLGA4 LIN9 INO80 RPF2 RP11-366M4.11 BOD1L1 RTN1 TAF9B GUF1 KIAA0753 SUPT20H NPIPA3 CIT ARHGAP42 UTP18 DIMT1 SPMIP4 CLTC
IARS1 SLFN12 CTD-2021K4.1 SMURF2P1 USP7 BEND6 IGHV3-35 PANX3 DEPDC1B USP30 SUV39H2 RP11-278C7.1 ACRV1 DLGAP5 NUP37 NPIPA2 NPIPP1 DEFT1P BBS7 TRAJ22 CIBAR1 SLC25A43 AGPS RP11-578C11.2 NUSAP1
ZDHHC6 TBK1 CH17-258A22.4 SLC35G1 BMS1 RECK AGTPBP1 RPL39P36 ZNF343 KPNB1 PSPC1 CCDC59 C10orf88 CCDC15 RANBP9 UBE2Q2P16 RAB23 TRBV25OR9-2 REV1 RP11-111K18.1 B3GLCT PSMD1 FNDC8 ALKBH8 SMARCAD1
